Organism: Dictyostelium discoideum
Source: Gene Ontology annotations
Aspect: biological process
Evidence codes: IBA biological aspect of ancestor

Genes annotated directly: involved in, IBA (9):
- acoA (acyl-CoA oxidase)
- DDB_G0270990 (hypothetical protein)
- DDB_G0271340 (acyl-CoA oxidase)
- DDB_G0276065 (acyl-CoA oxidase)
- DDB_G0276245 (acyl-CoA oxidase)
- DDB_G0277477 (acyl-CoA oxidase)
- DDB_G0286669 (acyl-CoA oxidase)
- DDB_G0288735 (hypothetical protein)
- DDB_G0289993 (acyl-CoA oxidase)

GO term: fatty acid beta-oxidation using acyl-CoA oxidase
A fatty acid beta-oxidation pathway in which the initial step, which converts an acyl-CoA to a trans-2-enoyl-CoA, is catalyzed by acyl-CoA oxidase; the electrons removed by oxidation pass directly to oxygen and produce hydrogen peroxide, which is cleaved by peroxisomal catalases. Fatty acid beta-oxidation begins with the addition of coenzyme A to a fatty acid, and ends when only two or three carbons remain (as acetyl-CoA or propionyl-CoA respectively).
Identifier: GO:0033540
Parent terms: is a fatty acid beta-oxidation
